# BP 897

Organism: Homo sapiens
Source: DSigDB
Evidence: PubChem bioassay activity

Targets (4):
- DRD1 (dopamine receptor D1): Potency 8.9125 uM
- KCNH2 (potassium voltage-gated channel subfamily H member 2): Potency 1.122 uM
- CYP2D6 (cytochrome P450 family 2 subfamily D member 6 (gene/pseudogene)): Potency 3.1623 uM; Potency 3.9811 uM
- CYP1A2 (cytochrome P450 family 1 subfamily A member 2)
